# abnormal circulating interleukin-1 beta level

Organism: Mus musculus (genes given as human orthologs)
Source: Harmonizome dataset MPO Gene-Phenotype Associations
Set type: phenotype
Association: gene-phenotype associations from phenotyping studies of knockout mice
Measurement: association by various assays depending on phenotype

anomaly in the amount in the blood of an interleukin-1 subtype that is synthesized as an inactive membrane-bound pro-protein on monocytes, macrophages and other cells; proteolytic processing of the precursor form by caspase 1 results in release of the active form of interleukin-1beta from the membrane (Mammalian Phenotype Ontology, MP_0008640)

Genes (39):
ATG16L1, BRD2, C3AR1, CASP4, CTSE, F3, GBP5, IFIT2, IL10, IL10RA, IL1B, IL1R1, IL27RA, IL6R, LDLR, LIF, MEFV, MEP1A, NCOA3, NFE2L2, NFKBIB, NLRP3, PARP1, PCSK1, PILRB,
PRF1, PRKCE, PTPN6, PYCARD, RAB27A, SMG1, SOCS2, STX11, TBK1, THBD, TIPE2, TLR2, TNF, TNFRSF1A

Link: http://www.informatics.jax.org/searches/Phat.cgi?id=MP:0008640
